# phosphate:proton symporter activity

Organism: Homo sapiens
Source: Gene Ontology annotations
Aspect: molecular function
Evidence codes: ISS sequence or structural similarity; TAS traceable author statement

Enables the transfer of a solute or solutes from one side of a membrane to the other according to the reaction: phosphate(out) + H+(out) = phosphate(in) + H+(in).

Genes annotated directly (1):
- SLC25A3 (solute carrier family 25 member 3): enables, TAS PMID:8144629; ISS

Identifier: GO:0015317
Synonyms: phosphate ion carrier activity; phosphate:hydrogen symporter activity
Parent terms: is a phosphate transmembrane transporter activity; is a solute:proton symporter activity
